# preribosome binding

Organism: Arabidopsis thaliana
Source: Gene Ontology annotations
Aspect: molecular function
Evidence codes: IBA biological aspect of ancestor

Binding to a preribosome.

Genes annotated directly (3):
- CDC48C (cell division cycle 48C): enables, IBA
- FZF (Zinc finger protein 622): enables, IBA
- AT4G31420 (Zinc finger protein 622): enables, IBA

Identifier: GO:1990275
Parent terms: is a ribonucleoprotein complex binding
